Set: Ankyrin repeat-containing domain
Species: Saccharomyces cerevisiae
Database: YeastEnrichr library InterPro Domains 2019
Set type: genes whose proteins contain a domain or belong to a family

Genes (15):
GDE1 MGA2 HOS4 OSH2 SWH1 MBP1 SPT23 NAS6 YAR1 AKR1 PHO81 SWI6 SWI4 AKR2 AVO2
